GO term: phospholipase C-activating G protein-coupled acetylcholine receptor signaling pathway
Species: Canis lupus familiaris
Database: Gene Ontology annotations
Description: A phospholipase C-activating G protein-coupled receptor signaling pathway initiated by acetylcholine binding to its receptor on the surface of a target cell, and ending with the regulation of a downstream cellular process, e.g. transcription.
Identifier: GO:0007207
Synonyms: activation of phospholipase C activity by muscarinic acetylcholine receptor signalling pathway; muscarinic receptor signaling pathway via activation of PLC; phospholipase C-activating G-protein coupled acetylcholine receptor signaling pathway
Parent terms: is a phospholipase C-activating G protein-coupled receptor signaling pathway; is a G protein-coupled acetylcholine receptor signaling pathway
Aspect: biological process
Evidence codes: IEA electronic annotation

Genes annotated directly (2):
- GNA11 (G protein subunit alpha 11): involved in, IEA
- PRKCB (protein kinase C beta): involved in, IEA
